enlarged clitoris
Mus musculus, Mouse Genome Informatics, Mammalian Phenotype annotations of single-gene genotypes

increased size of the small, erectile body located at the anterior end of the vulva

Identifier: MP:0003529
Synonyms: clitorimegaly; increased clitoris size
Parent terms: is a abnormal clitoris size

Genes whose perturbation gives this phenotype (4):
- Cyp19a1 (cytochrome P450, family 19, subfamily a, polypeptide 1): Cyp19a1<tm1Esi>/Cyp19a1<tm1Esi> PMID:9618522
- Fshr (follicle stimulating hormone receptor): Fshr<tm1Saco>/Fshr<tm1Saco> PMID:11089565
- Gata5 (GATA binding protein 5): Gata5<tm1Eno>/Gata5<tm1Eno> PMID:10866681
- Inhba (inhibin beta-A): Inhba<tm2Zuk>/Inhba<tm2Zuk> PMID:10932194; Inhba<tm1Zuk>/Inhba<tm2Zuk> PMID:10932194
